# CURI complex

Organism: Aspergillus nidulans FGSC A4
Source: Gene Ontology annotations
Aspect: cellular component
Evidence codes: IBA biological aspect of ancestor

A protein complex that is involved in the transcription of ribosomal genes. In Saccharomyces this complex consists of Ckb2p, Utp22p, Rrp7p and Ifh1p.

Genes annotated directly (1):
- ANIA_03455 (rRNA-processing protein UTP22): part of, IBA

Identifier: GO:0032545
Parent terms: is a nuclear protein-containing complex
